GO term: positive regulation of Schwann cell proliferation
Species: Rattus norvegicus
Database: Gene Ontology annotations
Description: Any process that increases the frequency or rate of the multiplication or reproduction of Schwann cells, resulting in the expansion of their population. Schwann cells are a type of glial cell in the peripheral nervous system.
Identifier: GO:0010625
Parent terms: is a regulation of Schwann cell proliferation; is a positive regulation of glial cell proliferation
Regulates: positively regulates Schwann cell proliferation
Aspect: biological process
Evidence codes: IDA direct assay; IMP mutant phenotype; ISO sequence orthology

Genes annotated directly (6):
- Runx2 (RUNX family transcription factor 2): involved in, IMP PMID:34902518
- Fgf9 (fibroblast growth factor 9): involved in, IMP PMID:22917588
- Nrg1 (neuregulin 1): involved in, IMP PMID:9417836
- Mir222 (microRNA 222): involved in, IDA (part of positive regulation of axon regeneration) PMID:22393241; IMP PMID:22393241
- Gfap (glial fibrillary acidic protein): acts upstream of or within, ISO
- Mir221 (microRNA 221): involved in, IDA (part of positive regulation of axon regeneration) PMID:22393241; IMP PMID:22393241
